cellular response to heat
Canis lupus familiaris, Gene Ontology annotations

Any process that results in a change in state or activity of a cell (in terms of movement, secretion, enzyme production, gene expression, etc.) as a result of a heat stimulus, a temperature stimulus above the optimal temperature for that organism.

Identifier: GO:0034605
Synonyms: cellular response to heat stress
Parent terms: is a response to heat; is a cellular response to stress
Child terms with annotated genes: mRNA export from nucleus in response to heat stress (2); cellular heat acclimation (3)
Aspect: biological process
Evidence codes: IBA biological aspect of ancestor; IEA electronic annotation; ISS sequence or structural similarity

Genes annotated directly (7):
- FGF1 (fibroblast growth factor 1): involved in, IEA; ISS
- CLPB (ClpB family mitochondrial disaggregase): involved in, IBA; IEA
- HSP90AA1 (heat shock protein 90 alpha family class A member 1): involved in, IBA; IEA
- TRPV1 (transient receptor potential cation channel subfamily V member 1): involved in, IEA; ISS
- PRKACA (protein kinase cAMP-activated catalytic subunit alpha): involved in, IEA; ISS
- IL1A (interleukin 1 alpha): involved in, ISS
- DAXX (death domain associated protein): involved in, ISS; IEA

Genes annotated directly: involved in, IBA (6):
HSP90AB1 A0A8I3MH27 DNAJA4 A0A8I3NHK3 A0A8I3MWT2 A0A8I3PZH8

Genes annotated directly: involved in, IEA (10):
BAG3 DHX36 DNAJB1 HIKESHI HMOX1 SLU7 TCIM TPR TRPV4 VCP

Further genes annotated to more specific terms (4):
NUP160 A0A8I3MNH1 HSBP1 HSBP1L1
